oxidoreductase activity, acting on metal ions
Xenopus laevis, Gene Ontology annotations

Catalysis of an oxidation-reduction in which the oxidation state of metal ion is altered.

Identifier: GO:0016722
Parent terms: is a oxidoreductase activity
Child terms with annotated genes: oxidoreductase activity, acting on metal ions, NAD or NADP as acceptor (1); oxidoreductase activity, acting on metal ions, oxygen as acceptor (6); transmembrane ascorbate ferrireductase activity (4)
Aspect: molecular function
Evidence codes: ISS sequence or structural similarity

Genes annotated directly (1):
- frrs1.L (ferric-chelate reductase 1 L homeolog): enables, ISS (has input iron(3+))

Further genes annotated to more specific terms (11):
cybrd1.L, cyb561d2.L, mmachc.L, cyb561d2.S, fthi.S, fxn.L, fth1.2.L, hephl1.L, fth1.L, fth1.S, cybrd1.S
